Bell-shaped thorax
Homo sapiens, DisGeNET, all sources

UMLS: C1865186
Class: Finding

Score 0.1 to 0.3 (26):
- COL11A1 (collagen type XI alpha 1 chain)
- COL11A2 (collagen type XI alpha 2 chain)
- SLC26A2 (solute carrier family 26 member 2)
- FGFR3 (fibroblast growth factor receptor 3)
- FGFR2 (fibroblast growth factor receptor 2)
- H3-3A (H3.3 histone A)
- INPPL1 (inositol polyphosphate phosphatase like 1)
- DDR2 (discoidin domain receptor tyrosine kinase 2)
- PEX1 (peroxisomal biogenesis factor 1)
- SNRPB (small nuclear ribonucleoprotein polypeptides B and B1)
- TBX15 (T-box transcription factor 15)
- KIAA0586 (KIAA0586)
- AGTPBP1 (ATP/GTP binding carboxypeptidase 1)
- BICD2 (BICD cargo adaptor 2)
- IFT172 (intraflagellar transport 172)
- PAM16 (presequence translocase associated motor 16)
- XYLT1 (xylosyltransferase 1)
- DDRGK1 (DDRGK domain containing 1)
- DYNC2H1 (dynein cytoplasmic 2 heavy chain 1)
- CSPP1 (centrosome and spindle pole associated protein 1)
- ANTXR1 (ANTXR cell adhesion molecule 1)
- DYNC2I2 (dynein 2 intermediate chain 2)
- UBE3B (ubiquitin protein ligase E3B)
- CANT1 (calcium activated nucleotidase 1)
- CEP120 (centrosomal protein 120)
- BMPER (BMP binding endothelial regulator)
